Organism: Homo sapiens
Source: Harmonizome dataset NURSA Protein Complexes
Set type: protein complex
Association: protein-protein complex associations by identification of protein in complex recovered using IP-MS
Measurement: protein complex by immuno-precipitation followed by mass spectrometry

Genes (53):
- ACACA (acetyl-CoA carboxylase alpha)
- ACTG2 (actin gamma 2, smooth muscle)
- ADCK5 (aarF domain containing kinase 5)
- APLP2 (amyloid beta precursor like protein 2)
- ARHGAP35 (Rho GTPase activating protein 35)
- CAPZB (capping actin protein of muscle Z-line subunit beta)
- CAVIN1 (caveolae associated protein 1)
- CRBN (cereblon)
- DARS1 (aspartyl-tRNA synthetase 1)
- DOCK6 (dedicator of cytokinesis 6)
- EPM2AIP1 (EPM2A interacting protein 1)
- FBLN7 (fibulin 7)
- FHL3 (four and a half LIM domains 3)
- FLNA (filamin A)
- GATAD2B (GATA zinc finger domain containing 2B)
- HDAC1 (histone deacetylase 1)
- HNRNPH1 (heterogeneous nuclear ribonucleoprotein H1)
- HOXB8 (homeobox B8)
- HSPA1B (heat shock protein family A (Hsp70) member 1B)
- HSPA1L (heat shock protein family A (Hsp70) member 1 like)
- HSPA2 (heat shock protein family A (Hsp70) member 2)
- HSPA5 (heat shock protein family A (Hsp70) member 5)
- HSPA6 (heat shock protein family A (Hsp70) member 6)
- HSPD1 (heat shock protein family D (Hsp60) member 1)
- KDM1A (lysine demethylase 1A)
- LMNA (lamin A/C)
- MBD3 (methyl-CpG binding domain protein 3)
- MTA2 (metastasis associated 1 family member 2)
- MTA3 (metastasis associated 1 family member 3)
- NADSYN1 (NAD synthetase 1)
- NOX5 (NADPH oxidase 5)
- PABPC3 (poly(A) binding protein cytoplasmic 3)
- PABPC4 (poly(A) binding protein cytoplasmic 4)
- PON3 (paraoxonase 3)
- RBBP7 (RB binding protein 7, chromatin remodeling factor)
- RCOR1 (REST corepressor 1)
- RPL11 (ribosomal protein L11)
- RPLP0 (ribosomal protein lateral stalk subunit P0)
- RPS3 (ribosomal protein S3)
- RPS3A (ribosomal protein S3A)
- RPS8 (ribosomal protein S8)
- SCYL2 (SCY1 like pseudokinase 2)
- TMC7 (transmembrane channel like 7)
- TUBA3E (tubulin alpha 3e)
- TUBB (tubulin beta class I)
- TUBB2A (tubulin beta 2A class IIa)
- TUBB4B (tubulin beta 4B class IVb)
- TUBB6 (tubulin beta 6 class V)
- UBQLN4 (ubiquilin 4)
- VIM (vimentin)
- WASHC5 (WASH complex subunit 5)
- WDHD1 (WD repeat and HMG-box DNA binding protein 1)
- XRCC6 (X-ray repair cross complementing 6)

Gene set: BL1245 (MAML3)
